Organism: Drosophila melanogaster
Source: FlyBase phenotype annotations (phenotypic class, or the anatomical structure affected)

Genes whose perturbation gives this phenotype (2):
- tup (tailup): tup<1> PMID:17276922; tup<isl-1> (somatic clone) PMID:17276922
- acj6 (abnormal chemosensory jump 6): acj6<6> (somatic clone) PMID:17276922

Phenotype: adult antennal lobe projection neuron DM6 adPN
Adult uniglomerular antennal lobe projection neuron from the ad neuroblast lineage with dendrites that mainly innervate antennal lobe glomerulus DM6. This is the 11th cell type to be generated post-embryonically by neuroblast ALad1 (Yu et al., 2010). There are around three of these per hemisphere, they fasciculate with the medial antennal lobe tract and they are cholinergic (Yu et al., 2010; Bates et al., 2020).
Identifier: FBbt:00067360
Synonyms: DM6 adPN; DM6_adPN
Parent terms: is a secondary neuron; is a adult olfactory projection neuron; is a antennal lobe projection neuron to mushroom body; is a adult antennal lobe projection neuron to lateral horn; is a adult cholinergic neuron; is a adult uniglomerular antennal lobe projection neuron adPN
